eating behavior
Gallus gallus, Gene Ontology annotations

The specific behavior of an organism relating to the intake of food, any substance (usually solid) that can be metabolized by an organism to give energy and build tissue.

Identifier: GO:0042755
Synonyms: eating behaviour
Parent terms: is a feeding behavior
Child terms with annotated genes: reduction of food intake in response to dietary excess (2)
Aspect: biological process
Evidence codes: IBA biological aspect of ancestor; ISS sequence or structural similarity

Genes annotated directly (3):
- HCRT (hypocretin neuropeptide precursor): involved in, IBA
- BSX (brain specific homeobox): involved in, IBA
- STAT3 (signal transducer and activator of transcription 3): involved in, ISS

Further genes annotated to more specific terms (2):
- CNTN2 (contactin 2)
- GDF15 (growth differentiation factor 15)
